Gene list: TG(24:1(15Z)/18:3(6Z,9Z,12Z)/20:5(5Z,8Z,11Z,14Z,17Z))
Species: Homo sapiens
Database: Harmonizome dataset HMDB Metabolites of Enzymes
Link: http://www.hmdb.ca/metabolites/HMDB52185
Set type: metabolite
Association: protein-metabolite associations by manual literature curation
Measurement: association by literature curation

Genes (34):
APOA1 APOA4 APOA5 APOB APOC3 APOE CD36 CEL CES1 CETP CPT1A CPT1B CPT2 DGAT1 DGAT2 LIPA LIPC LIPE LIPF LIPG LPL MGLL MOGAT1 MOGAT2 MOGAT3
MTTP P4HB PLB1 PNLIP PNLIPRP1 PNLIPRP2 PNPLA3 PNPLA4 SLC27A1
